Transcription factor: THAP8 (THAP domain containing 8)
Species: Homo sapiens
Database: ChEA3 tissue library, breast
Content: genes co-expressed with the factor in samples of this tissue

Co-expressed genes (300):
TBCB, NRM, ZNF668, SLC66A1, AC002398.9, BCAT2, ISOC2, RBM42, SLC35B2, MPND, SMARCB1, SF3B4, SARS2, NUDT14, FNDC10, PUSL1, SLC25A1, NFKBIL1, SNAPC2, PRAF2, CTXN1, AKT1S1, RTL8A, DDX41, NUDT18,
ZNF653, ADRM1, DEF8, PLPPR2, PEX10, KDELR1, SLC52A2, ADISSP, FIZ1, CAPNS1, COPE, MRPS2, LIN37, SHKBP1, PAK4, SPSB2, MOSPD3, PDZD11, ARHGDIA, PRKCSH, GTF2H4, NAT14, PAFAH1B3, MRPL12, ZDHHC12,
TAF6, TCEA2, AIP, CDPF1, GRK6, PDRG1, CPTP, DDX49, C11orf68, HS1BP3, ZFPL1, SSNA1, STK32C, CIZ1, NELFB, SPINDOC, BCKDHA, RTL8C, TAF6L, CLPTM1, PAM16, NCDN, CDC25B, RBM10, SLC25A10,
IRF2BP1, MAD2L2, KPTN, TMEM54, SLC2A4RG, KTI12, ZBTB12, GALK1, ZNF524, SNRPA, GNB2, RAB3A, LDOC1, MYPOP, SURF2, ERI3, YIF1A, C1QL1, GCAT, SDHA, FKBP2, SPATC1L, ECSIT, HIGD2A, FAM89B,
PCSK1N, FLYWCH2, DNPH1, EXOSC5, FN3KRP, OGFR, SAMD1, HACL2, DYNC2I2, MAPK7, SDHAF1, KLC2, ETV2, TMED1, ARMC6, FAM234A, EEFSEC, RAVER1, PRADC1, SKIC2, CTU2, RP4-612C19.1, HSF1, BAX, AL358852.1,
SLC27A4, HDHD5, ZSWIM9, SLC4A2, MBOAT7, CDK5, SPATA2L, POMT1, ZNF581, CRACDL, FBXL15, DHPS, CFAP119, WRAP53, CNNM3, HCFC1R1, GPS1, TECR, CUEDC2, WDR25, ADAT3, RPUSD1, EIPR1, NDUFB11, SPR,
BRF1, GET3, DOHH, METTL26, PRDM13, MTX1, METTL13, TMEM187, PPP2R1A, SIVA1, CERS1, NDUFA13, RBM38, CDH24, FKBP8, ZNF787, RP5-1061H20.3, TOMM40, CBX8, RP11-321E2.6, CDK2AP2, LAGE3, LKAAEAR1, PEMT, PIK3R2,
FOXO3B, RP1-228P16.1, FKBPL, G6PC3, PCYT2, DDX54, UPF1, CCDC22, ZNF777, SHISA4, PISD, LHX8, HCN2, WNT3A, CCDC106, VKORC1, GSK3A, JOSD2, ZBTB45, TMEM147, AKR7A2, DBNDD1, SCAMP3, ENPP7P6, AIMP2,
STUB1, FAM174C, NAA10, PHPT1, NDUFS8, BCL2L12, ROM1, RP3-391O22.3, LSM14B, ZNF593, FRS3, PITPNA, BORCS8-MEF2B, ZNF784, B3GAT3, ZNF205, TMEM52, MRPL4, NT5C, SCAF1, AC004967.7, STX10, PRR7, FAM50A, FBXW9,
FAM50B, MLST8, FBXL19, DGCR6L, RP11-812I20.2, EMD, ZNF768, DNASE2, ADPRS, ZNF628, MTRF1LP1, EMC6, WDR54, TRAIP, TMEM9, AGRP, OR9H1, ECHS1, POLR3KP1, BRMS1, HSD3B7, MRPL28, SLC35A4, AC019084.7, AC112497.1,
TMED9, NME4, RP11-290L1.4, ABCF3, PHKG2, C17orf100, VAC14, CD2BP2, MED25, CUTA, TMEM205, ZNF837, BCKDK, HSPBP1, ERGIC3, ECH1, NDUFB7, ZNHIT2, CHMP1A, LRRC73, UCK1, MRPS7, SMG5, GALNS, EPOP,
GRINA, MRPS34, KRT2, PTPA, SLC33A2, DUX4L29, ALDOA, LSM10, STRA13, DOLK, MCRIP1, NR1H2, CACFD1, CCDC71, PKMYT1, PRMT7, ZC3H3, MTFP1, PPP1CA, ASMTL, ISL2, AK4P4, PSMC4, TXN2, HINT2
